respiratory chain complex IV
Gallus gallus, Gene Ontology annotations

A part of the respiratory chain, containing the 13 polypeptide subunits of cytochrome c oxidase, including cytochrome a and cytochrome a3. Catalyzes the oxidation of reduced cytochrome c by dioxygen (O2).

Identifier: GO:0045277
Synonyms: cytochrome c oxidase complex
Parent terms: is a cytochrome complex; is a respiratory chain complex; is a transmembrane transporter complex; is a oxidoreductase complex
Aspect: cellular component
Evidence codes: IBA biological aspect of ancestor; IEA electronic annotation; ISS sequence or structural similarity

Genes annotated directly (7):
- A0A3Q3AUQ1: part of, IBA
- COX6A1 (cytochrome c oxidase subunit 6A1): part of, IBA; IEA
- COX7B (cytochrome c oxidase subunit 7B): part of, IBA
- MT-CO1: part of, IEA; ISS; IBA
- MT-CO2: part of, ISS; IBA; IEA
- MT-CO3: part of, ISS; IEA
- NDUFA4 (NDUFA4, mitochondrial complex associated): part of, IBA; IEA

Genes annotated directly: part of, IEA; IBA (6):
COX7C, A0A1L1RQ94, COX5A, COX4I1, COX1, COX5B

Genes annotated directly: part of, IEA (6):
COX6C, COX7A2L, COX8A, A0A8V0YFA0, LOC121108888, COX7A2
